B cell apoptotic process
Gallus gallus, Gene Ontology annotations

Any apoptotic process in a B cell, a lymphocyte of B lineage with the phenotype CD19-positive and capable of B cell mediated immunity.

Identifier: GO:0001783
Synonyms: apoptosis of B cells; apoptosis of B lymphocytes; apoptosis of B-cells; apoptosis of B-lymphocytes; B cell programmed cell death by apoptosis; B lymphocyte apoptosis
Parent terms: is a lymphocyte apoptotic process
Child terms with annotated genes: B cell receptor apoptotic signaling pathway (1)
Aspect: biological process
Evidence codes: IEA electronic annotation

Genes annotated directly (1):
- TNFRSF21 (TNF receptor superfamily member 21): involved in, IEA

Further genes annotated to more specific terms (1):
- NFKBIZ (NFKB inhibitor zeta)
